Organism: Drosophila melanogaster
Source: Alliance of Genome Resources disease annotations
Evidence codes: IEA electronic annotation

Associated genes (1):
- CG16935 (uncharacterized protein): implicated, CEC (PBac{SAstopDsRed}Mecr<LL04663>) PMID:37653044; CEC (P{KK108317}unspecified) PMID:37653044; CEC (TI{CRIMIC.TG4.1}Mecr<CR70041-TG4.1>) PMID:37653044; 1 more | implicated via orthology, IEA based on MECR (Hsa)

Disease: childhood-onset dystonia with optic atrophy and basal ganglia abnormalities
A dystonia that is characterized by characterized by onset of involuntary movements in the first decade of life and that has material basis in homozygous or compound heterozygous mutation in the MECR gene on chromosome 1p35. Optic atrophy develops around the same time or slightly later.
Identifier: DOID:0081419
Synonyms: DYSTONIA 29, CHILDHOOD-ONSET; DYT29; DYTOABG; MECR-related neurologic disorder; MEPAN syndrome; mitochondrial enoyl CoA reductase protein-associated neurodegeneration
Parent terms: is a autosomal recessive disease; is a dystonia; is a optic atrophy; is a basal ganglia disease
